Relations of Homo sapiens CABLES1 in MSigDB transcription factor motif sets, through Pathway Commons

CABLES1 has its expression controlled by ALX1; IRF8; MECOM; NR1H4; POU3F2; TRAF4.